Organism: Caenorhabditis elegans
Source: WormCat

Genes (31):
msp-113, msp-38, msp-10, msp-53, msp-81, msp-57, msp-64, msp-142, msp-49, msp-59, msp-3, msp-79, msp-76, msp-77, msp-19, msp-56, msp-55, msp-40, msp-65, msp-58, msp-36, msp-31, msp-78, msp-33, msp-51,
msp-50, msp-74, F54H5.3, msp-152, msp-45, msp-63

Category: Major sperm protein
